Gene set: MUSK
Organism: Homo sapiens
Source: Harmonizome dataset KEA Substrates of Kinases
Set type: kinase
Association: substrate-kinase associations from low-throughput or high-throughput phosphoproteomics data
Measurement: association by data aggregation
muscle, skeletal, receptor tyrosine kinase. This gene encodes a muscle-specific tyrosine kinase receptor. The encoded protein may play a role in clustering of the acetylcholine receptor in the postsynaptic neuromuscular junction. Mutations in this gene have been associated with congenital myasthenic syndrome. Alternatively spliced transcript variants have been described.[provided by RefSeq, Oct 2009] (NCBI Entrez Gene Database, 4593)
Link: http://www.ncbi.nlm.nih.gov/gene/4593

Genes (2):
- DOK7 (docking protein 7)
- MUSK (muscle associated receptor tyrosine kinase)
